microRNA set: GO0032402 melanosome transport
Species: Mus musculus
Database: miEAA, miRWalk GO mature

microRNAs (6):
- mmu-miR-181a-5p
- mmu-miR-324-3p
- mmu-miR-758-3p
- mmu-miR-340-5p
- mmu-miR-9-5p
- mmu-miR-15a-5p
